# L-ascorbate oxidase activity

Organism: Drosophila melanogaster
Source: Gene Ontology annotations
Aspect: molecular function
Evidence codes: IDA direct assay; IEA electronic annotation

Catalysis of the reaction: 4 L-ascorbate + O2 = 4 monodehydroascorbate + 2 H2O.

Genes annotated directly (1):
- Mco1 (Multicopper oxidase 1): enables, IDA PMID:25701385; IEA

Identifier: GO:0008447
Parent terms: is a oxidoreductase activity, acting on diphenols and related substances as donors, oxygen as acceptor
